Set: Galloway Mowat Syndrome
Species: Homo sapiens
Database: Harmonizome dataset DisGeNET Gene-Disease Associations
Link: https://www.disgenet.org/browser/0/1/0/C0795949
Set type: disease
Association: gene-disease associations curated from genetic association studies
Measurement: genetic association by data aggregation from genome-wide association and other genetic association studies

Genes (15):
ACTN4, GON7, ITGB1, LAGE3, LAMA5, LAMB2, NUP107, NUP133, OSGEP, TP53RK, TPRKB, WDR4, WDR73, YRDC, ZNF592
